# negative regulation of type 2 immune response

Organism: Bos taurus
Source: Gene Ontology annotations
Aspect: biological process
Evidence codes: IEA electronic annotation; ISS sequence or structural similarity

Any process that stops, prevents, or reduces the frequency, rate, or extent of a type 2 immune response.

Genes annotated directly (2):
- ARG2 (arginase 2): involved in, IEA
- BCL6 (BCL6 transcription repressor): involved in, ISS PMID:10438949

Further genes annotated to more specific terms (4):
ANXA1, ASCL2, TBX21, SOCS5

Identifier: GO:0002829
Synonyms: down regulation of type 2 immune response; down-regulation of type 2 immune response; downregulation of type 2 immune response
Parent terms: is a regulation of type 2 immune response; is a negative regulation of immune response
Regulates: negatively regulates type 2 immune response
Child terms with annotated genes: negative regulation of T-helper 2 cell differentiation (4); negative regulation of T-helper 2 cell cytokine production (1)
